Organism: Homo sapiens
Source: GeneSigDB
Tissue: Testicular
Study organism: Human
Platform: Custom cDNA Array
Source paper: PMID 15073113, Table11

Genes (22):
- NDE1 (nudE neurodevelopment protein 1)
- FBLN2 (fibulin 2)
- NUMB (NUMB endocytic adaptor protein)
- TCF4 (transcription factor 4)
- IFI27 (interferon alpha inducible protein 27)
- GATA6 (GATA binding protein 6)
- PLEKHO1 (pleckstrin homology domain containing O1)
- SERPINA5 (serpin family A member 5)
- CORO1A (coronin 1A)
- FHL1 (four and a half LIM domains 1)
- SCD (stearoyl-CoA desaturase)
- MYLK (myosin light chain kinase)
- PIM2 (Pim-2 proto-oncogene, serine/threonine kinase)
- GPC3 (glypican 3)
- GJB1 (gap junction protein beta 1)
- CAMSAP3 (calmodulin regulated spectrin associated protein family member 3)
- GATA4 (GATA binding protein 4)
- ATP7B (ATPase copper transporting beta)
- SDC4 (syndecan 4)
- CELF2 (CUGBP Elav-like family member 2)
- ERMP1 (endoplasmic reticulum metallopeptidase 1)
- THBD (thrombomodulin)

Signature: Testicular_Sugimura04_31genes
Table 1 Differentially expressed genes in yolk sac tumor *Fold change indicates yolk sac tumors have relatively higher or lower expression of this fold change compared to other types of nonseminomatous germ cell tumor of testes and primitive neuroectodermal tumors studied.
